GO term: mitochondrial respiratory chain complex II assembly
Species: Rattus norvegicus
Database: Gene Ontology annotations
Description: The aggregation, arrangement and bonding together of a set of components to form respiratory chain complex II, in the mitochondrial inner membrane.
Identifier: GO:0034553
Parent terms: is a mitochondrial respiratory chain complex assembly; is a respiratory chain complex II assembly
Aspect: biological process
Evidence codes: IBA biological aspect of ancestor; IEA electronic annotation; ISO sequence orthology; ISS sequence or structural similarity

Genes annotated directly (4):
- Sdhaf2 (succinate dehydrogenase complex assembly factor 2): involved in, IBA; ISO
- Sdhaf3 (succinate dehydrogenase complex assembly factor 3): involved in, IEA; IBA
- Sdhaf1 (succinate dehydrogenase complex assembly factor 1): involved in, IEA; ISS; IBA; ISO
- Sdhaf4 (succinate dehydrogenase complex assembly factor 4): involved in, ISO
